Organism: Escherichia coli K-12 MG1655
Source: iModulonDB, dataset precise1k
Method: independent component analysis of an RNA expression compendium
Expression variance explained: 0.53%

Member genes:
- malZ (b0403): maltodextrin glucosidase [Carbohydrate transport and metabolism]
- lon (b0439): Lon protease [Post-translational modification, protein turnover,and chaperones]
- ybcI (b0527): conserved inner membrane protein YbcI [Function unknown]
- ybdK (b0581): carboxylate-amine ligase [Nucleotide transport and metabolism]
- ycfT (b1115): inner membrane protein YcfT [Function unknown]
- rcsA (b1951): DNA-binding transcriptional activator RcsA [Transcription]
- ugd (b2028): UDP-glucose 6-dehydrogenase [Cell wall/membrane/envelope biogenesis]
- wcaM (b2043): putative colanic acid biosynthesis protein WcaM [Cell wall/membrane/envelope biogenesis]
- wcaL (b2044): putative colanic biosynthesis glycosyl transferase [Cell wall/membrane/envelope biogenesis]
- wcaK (b2045): putative colanic acid biosynthesis pyruvyl transferase [Function unknown]
- wzxC (b2046): M-antigen undecaprenyl disphosphate flippase [Function unknown]
- wcaJ (b2047): undecaprenyl-phosphate glucose phosphotransferase [Cell wall/membrane/envelope biogenesis]
- cpsG (b2048): phosphomannomutase [Nucleotide transport and metabolism]
- cpsB (b2049): mannose-1-phosphate guanylyltransferase [Carbohydrate transport and metabolism]
- wcaI (b2050): putative colanic biosynthesis glycosyl transferase [Carbohydrate transport and metabolism]
- gmm (b2051): GDP-mannose mannosyl hydrolase [Nucleotide transport and metabolism]
- fcl (b2052): GDP-L-fucose synthase [Carbohydrate transport and metabolism]
- gmd (b2053): GDP-mannose 4,6-dehydratase [Nucleotide transport and metabolism]
- wcaF (b2054): putative acyl transferase [Function unknown]
- wcaE (b2055): putative colanic acid biosynthesis glycosyl transferase [Function unknown]
- wcaD (b2056): putative colanic acid polymerase [Function unknown]
- wcaC (b2057): putative colanic acid biosynthesis glycosyl transferase [Cell wall/membrane/envelope biogenesis]
- wcaB (b2058): putative colanic acid biosynthesis acyl transferase [Amino acid transport and metabolism]
- wcaA (b2059): putative colanic acid biosynthesis glycosyl transferase [Cell wall/membrane/envelope biogenesis]
- wzc (b2060): protein-tyrosine kinase Wzc [Cell cycle control, cell division, chromosome partitioning]
- wzb (b2061): protein-tyrosine phosphatase [Signal transduction mechanisms]
- wza (b2062): outer membrane polysaccharide export protein Wza [Cell wall/membrane/envelope biogenesis]
- yghA (b3003): NADP(+)-dependent aldehyde reductase [Lipid transport and metabolism]
- bacA (b3057): undecaprenyl pyrophosphate phosphatase [Defense mechanisms]
- crp (b3357): DNA-binding transcriptional dual regulator CRP [Transcription]
- yiaA (b3562): conserved inner membrane protein YiaA [Function unknown]
- yiaB (b3563): conserved inner membrane protein YiaB [Function unknown]
- yigG (b3818): inner membrane protein
- yjbE (b4026): uncharacterized protein YjbE
- yjbF (b4027): lipoprotein YjbF [Cell wall/membrane/envelope biogenesis]
- yjbG (b4028): capsule biosynthesis GfcC family protein YjbG [Function unknown]
- yjbH (b4029): YjbH family protein [Cell wall/membrane/envelope biogenesis]
- ysaB (b4553): putative lipoprotein YsaB [Function unknown]

iModulon: Capsule iModulon
Regulator: RcsAB
Function: Colanic acid capsule synthesis and transport; periplasmic proteins; envelope stress response
Category: Uncharacterized
Overlap with the known regulon: precision 26%, recall 62%
